Organism: Homo sapiens
Source: Gene Ontology annotations
Aspect: cellular component
Evidence codes: IBA biological aspect of ancestor; IDA direct assay; IEA electronic annotation; IMP mutant phenotype; NAS non-traceable author statement; TAS traceable author statement

Genes annotated directly (26):
- KIF18A (kinesin family member 18A): located in, IDA PMID:17346968
- KNTC1: is active in, IBA | located in, IDA PMID:11146660; NAS PMID:28320825
- CHMP7 (charged multivesicular body protein 7): located in, IDA PMID:26040712; IEA
- CHMP4BP1 (charged multivesicular body protein 4B pseudogene 1): located in, IEA
- TACC3 (transforming acidic coiled-coil containing protein 3): located in, NAS PMID:23532825
- CHMP2A (charged multivesicular body protein 2A): located in, IDA PMID:26040712; IEA
- CHMP3 (charged multivesicular body protein 3): located in, IDA PMID:26040712; IEA
- ZWILCH: located in, NAS PMID:28320825
- CHMP5 (charged multivesicular body protein 5): located in, IDA PMID:26040712; IEA
- ZW10: is active in, IBA | located in, IDA PMID:11146660; NAS PMID:28320825
- CLASP2 (cytoplasmic linker associated protein 2): located in, TAS PMID:12837247; IEA
- CHMP4C (charged multivesicular body protein 4C): located in, IDA PMID:26040712; IEA
- CHMP4A (charged multivesicular body protein 4A): located in, IDA PMID:26040712; IEA
- BBLN (bublin coiled coil protein): colocalizes with, IMP PMID:33857431
- CENPE (centromere protein E): located in, IDA PMID:25908662
- RAB11A (RAB11A, member RAS oncogene family): colocalizes with, IDA PMID:24561039
- CLTC (clathrin heavy chain): located in, NAS PMID:23532825
- CHMP4B (charged multivesicular body protein 4B): located in, IDA PMID:26040712; IEA
- CLASP1 (cytoplasmic linker associated protein 1): located in, TAS PMID:12837247; IEA
- CHMP6 (charged multivesicular body protein 6): located in, IDA PMID:26040712; IEA
- CHMP1A (charged multivesicular body protein 1A): located in, IDA PMID:26040712; IEA
- CHMP2B (charged multivesicular body protein 2B): located in, IDA PMID:26040712; IEA
- CHMP1B (charged multivesicular body protein 1B): located in, IDA PMID:26040712; IEA
- CKAP5 (cytoskeleton associated protein 5): located in, NAS PMID:23532825
- CLTA (clathrin light chain A): located in, NAS PMID:23532825
- CLTB (clathrin light chain B): located in, NAS PMID:23532825

Complexes and other annotated entities (4):
- CLTA-CLTC-CKAP5-TACC3, mitotic spindle organizing complex: located in, NAS PMID:23532825
- CLTB-CLTC-CKAP5-TACC3, mitotic spindle organizing complex: located in, NAS PMID:23532825
- ESCRT-III complex: located in, IDA PMID:26040712
- RZZ complex: located in, NAS PMID:28320825

GO term: kinetochore microtubule
Any of the spindle microtubules that attach to the kinetochores of chromosomes by their plus ends, and maneuver the chromosomes during mitotic or meiotic chromosome segregation.
Identifier: GO:0005828
Synonyms: pole-to-kinetochore microtubule
Parent terms: is a spindle microtubule
